abnormality of the intervertebral disk
Homo sapiens, Harmonizome dataset HPO Gene-Disease Associations

An abnormality of the intervertebral disk. (Human Phenotype Ontology, HP_0005108)

Link: http://compbio.charite.de/hpoweb/showterm?id=HP:0005108
Set type: phenotype
Association: gene-phenotype associations by mapping disease genes to disease phenotypes
Measurement: association by data aggregation

Genes (19):
ANKH, ARID1A, ARID1B, CHST3, COL2A1, DLL3, HES7, HGD, HOXD13, LFNG, MESP2, RNU4ATAC, SHOC2, SMAD3, SMARCA4, SMARCB1, SMARCE1, SOX11, TRPV4
